Organism: Homo sapiens
Source: Harmonizome dataset PFOCR Pathway Figure Associations 2023
Set type: pathway

Genes (7):
EPOR, IL2RA, JAK1, JAK2, JAK3, LCK, REL

Set: PMC2575728__F2
Following the cytokine signaling pathway to leukemogenesis: a chronology (Pathway Figure Optical Character Recognition, )
Study: PMC2575728
Link: https://pfocr.wikipathways.org/figures/PMC2575728__F2.html
